Brefeldin A
Homo sapiens, Harmonizome dataset CTD Gene-Chemical Interactions

A metabolite from Penicillium brefeldianum that exhibits a wide range of antibiotic activity. (Chemical Entities of Biological Interest Ontology, CHEBI_48080)

Link: http://ctdbase.org/detail.go?type=chem&acc=D020126
Set type: chemical
Association: gene-chemical associations by manual literature curation
Measurement: association by literature curation

Genes (29):
AGT, AKT1, ATF4, ATF6, ATP7A, ATP7B, CASP12, CASP2, CASP3, CFTR, CSF2, DDIT3, EIF2AK3, ERN1, HSP90B1, HSPA5, IL6, MAPK1, MAPK3, NFE2L1, NFE2L2, PARP1, SCNN1B, SCNN1G, TNF,
TNFRSF10A, TNFRSF10B, TNFSF10, VEGFA
